ADRENAL CORTEX NODE4284
Homo sapiens, SignatureDB (Staudt laboratory)

Genes (16):
ABCC3, AOX1, CYP11A1, CYP11B1, CYP11B2, CYP17A1, CYP21A2, DLK1, HOXA5, HSD3B2, NDUFC2-KCTD14, CCN3, SLC47A1, STAR, TBX3, UBC
